# GOCC_RAD17_RFC_LIKE_COMPLEX

Organism: Mus musculus
Source: MSigDB 2026.2.Mm, GO cellular component

Rad17 RFC-like complex

Members (5):
Rad17, Rfc2, Rfc3, Rfc4, Rfc5

Exact source: GO:0031389
